# positive regulation of lamellipodium assembly

Organism: Mus musculus
Source: Gene Ontology annotations
Aspect: biological process
Evidence codes: IBA biological aspect of ancestor; IDA direct assay; IEA electronic annotation; IMP mutant phenotype; ISO sequence orthology; ISS sequence or structural similarity

Any process that increases the rate, frequency or extent of the formation of a lamellipodium, a thin sheetlike extension of the surface of a migrating cell.

Genes annotated directly (13):
- Mstn (myostatin): involved in, IMP PMID:19406121
- Clrn1 (clarin 1): acts upstream of or within, ISO PMID:19423712
- Actr3 (ARP3 actin-related protein 3): involved in, ISS; ISO; IEA
- Carmil2 (capping protein regulator and myosin 1 linker 2): involved in, ISS; ISO
- Pik3r1 (phosphoinositide-3-kinase regulatory subunit 1): involved in, IDA PMID:11038173
- Auts2 (autism susceptibility candidate 2): involved in, IMP PMID:25533347
- Frmd7 (FERM domain containing 7): acts upstream of or within, IDA PMID:23967341
- Rac1 (Rac family small GTPase 1): acts upstream of or within, ISO PMID:15467718 | involved in, ISO
- Akirin1 (akirin 1): involved in, IMP PMID:19406121; IBA
- Nckap1 (NCK-associated protein 1): involved in, IDA (occurs in vascular associated smooth muscle cell) PMID:27927633; IEA; ISO
- Brk1 (BRICK1, SCAR/WAVE actin-nucleating complex subunit): involved in, IBA; IEA; ISO
- Mtor (mechanistic target of rapamycin kinase): acts upstream of or within, IDA PMID:15467718
- Rac2 (Rac family small GTPase 2): involved in, IMP (happens during neutrophil chemotaxis) PMID:19625648; IBA; IEA; ISO

Genes annotated directly: involved in, ISO; IEA (4):
- Arpc2 (actin related protein 2/3 complex, subunit 2)
- Cfl1 (cofilin 1, non-muscle)
- Hsp90aa1 (heat shock protein 90, alpha (cytosolic), class A member 1)
- Aqp1 (aquaporin 1)

Genes annotated directly: involved in, IEA; ISO (5):
Cdc42, Cyfip1, Twf2, Wasf2, Wnt1

Genes annotated directly: involved in, ISO (4):
Abi2, Atp7a, Dnm2, Hdac4

Genes annotated directly: involved in, ISS; IEA; ISO (4):
- Fscn1 (fascin actin-bundling protein 1)
- Actr2 (actin related protein 2)
- Avil (advillin)
- Plce1 (phospholipase C, epsilon 1)

Identifier: GO:0010592
Parent terms: is a regulation of lamellipodium assembly; is a positive regulation of plasma membrane bounded cell projection assembly; is a positive regulation of lamellipodium organization
Regulates: positively regulates lamellipodium assembly
